P-type ion transporter activity
Candidozyma auris, Gene Ontology annotations

Enables the transfer of a solute or solutes from one side of a membrane to the other according to the reaction: ATP + H2O = ADP + phosphate, to directly drive the transport of ions across a membrane. The reaction is characterized by the transient formation of a high-energy aspartyl-phosphoryl-enzyme intermediate.

Identifier: GO:0015662
Synonyms: ATPase activity, coupled to transmembrane movement of ions, phosphorylative mechanism; P-type ATPase activity
Parent terms: is a P-type transmembrane transporter activity
Child terms with annotated genes: P-type calcium transporter activity (1)
Aspect: molecular function
Evidence codes: IEA electronic annotation

Genes annotated directly (1):
- B9J08_001774: enables, IEA

Further genes annotated to more specific terms (1):
- CJI97_000855
